Disease: schwannomatosis 2
Species: Rattus norvegicus
Database: Alliance of Genome Resources disease annotations
Description: A schwannomatosis that has material basis in germline heterozygous mutation in the LZTR1 gene on chromosome 22q11.2.
Identifier: DOID:0070481
Synonyms: LZTR1-related schwannomatosis; SWN2
Parent terms: is a schwannomatosis
Evidence codes: IEA electronic annotation

Associated genes (1):
- Lztr1 (leucine zipper like post translational regulator 1): implicated via orthology, IEA based on LZTR1 (Hsa)
